dinucleotide insertion or deletion binding
Rattus norvegicus, Gene Ontology annotations

Binding to a double-stranded DNA region containing a dinucleotide insertion or deletion.

Identifier: GO:0032139
Parent terms: is a DNA insertion or deletion binding
Child terms with annotated genes: dinucleotide repeat insertion binding (2)
Aspect: molecular function
Evidence codes: IEA electronic annotation; ISO sequence orthology

Genes annotated directly (3):
- Msh2 (mutS homolog 2): contributes to, ISO
- Msh3 (mutS homolog 3): contributes to, ISO
- Pcna (proliferating cell nuclear antigen): enables, IEA; ISO
